microRNA set: osteoblast differentiation (GO:0001649)
Species: Mus musculus
Database: miEAA, GO Annotations indirect mature

microRNAs (170):
mmu-miR-30e-5p, mmu-miR-10a-5p, mmu-miR-541-5p, mmu-miR-24-3p, mmu-miR-181d-5p, mmu-miR-342-5p, mmu-miR-141-3p, mmu-miR-324-5p, mmu-miR-466l-5p, mmu-miR-615-5p, mmu-miR-154-5p, mmu-miR-23b-3p, mmu-miR-27b-3p, mmu-miR-140-5p, mmu-miR-466e-3p, mmu-miR-133a-3p, mmu-miR-494-3p, mmu-miR-344d-3p, mmu-miR-124-3p, mmu-miR-466k, mmu-miR-186-5p, mmu-miR-9-5p, mmu-miR-216a-5p, mmu-miR-455-3p, mmu-miR-3082-3p,
mmu-miR-466d-3p, mmu-miR-103-3p, mmu-miR-326-3p, mmu-miR-466i-5p, mmu-miR-378b, mmu-miR-669j, mmu-miR-466a-5p, mmu-miR-410-3p, mmu-miR-192-5p, mmu-miR-3065-5p, mmu-miR-346-3p, mmu-miR-136-5p, mmu-miR-21a-5p, mmu-miR-29a-3p, mmu-miR-330-5p, mmu-miR-216b-5p, mmu-miR-30c-5p, mmu-miR-466h-5p, mmu-miR-466n-3p, mmu-miR-129-5p, mmu-miR-30a-5p, mmu-miR-1a-3p, mmu-miR-20a-5p, mmu-miR-687, mmu-miR-1897-5p,
mmu-miR-370-3p, mmu-miR-29b-1-5p, mmu-miR-106a-5p, mmu-miR-1264-3p, mmu-miR-155-5p, mmu-miR-18a-5p, mmu-miR-466n-5p, mmu-miR-223-3p, mmu-miR-16-5p, mmu-miR-150-5p, mmu-miR-101a-3p, mmu-miR-181c-5p, mmu-miR-106b-5p, mmu-miR-466i-3p, mmu-miR-3095-3p, mmu-miR-466l-3p, mmu-miR-29b-3p, mmu-miR-378a-3p, mmu-miR-34c-5p, mmu-miR-222-3p, mmu-miR-362-3p, mmu-miR-495-3p, mmu-miR-181b-5p, mmu-miR-466d-5p, mmu-miR-27a-3p,
mmu-miR-374b-5p, mmu-miR-7b-5p, mmu-let-7e-5p, mmu-let-7b-5p, mmu-miR-324-3p, mmu-miR-3064-5p, mmu-miR-149-5p, mmu-miR-1198-5p, mmu-miR-702-3p, mmu-miR-200a-3p, mmu-miR-692, mmu-miR-211-5p, mmu-miR-301b-3p, mmu-miR-363-3p, mmu-miR-200b-3p, mmu-miR-29c-3p, mmu-miR-669m-5p, mmu-miR-204-5p, mmu-miR-344e-3p, mmu-miR-34b-5p, mmu-miR-182-5p, mmu-miR-142a-5p, mmu-miR-448-3p, mmu-miR-23b-5p, mmu-miR-466f-5p,
mmu-miR-124-5p, mmu-miR-92a-3p, mmu-miR-669m-3p, mmu-miR-338-3p, mmu-miR-501-5p, mmu-miR-323-3p, mmu-miR-3090-5p, mmu-miR-181a-5p, mmu-miR-511-3p, mmu-miR-434-3p, mmu-miR-3085-3p, mmu-miR-3963, mmu-miR-19b-3p, mmu-miR-340-5p, mmu-miR-93-5p, mmu-miR-466e-5p, mmu-miR-690, mmu-miR-125b-5p, mmu-miR-214-3p, mmu-miR-684, mmu-miR-329-3p, mmu-miR-327, mmu-miR-134-5p, mmu-miR-5101, mmu-miR-3072-3p,
mmu-miR-1199-5p, mmu-miR-199a-3p, mmu-miR-15a-5p, mmu-miR-342-3p, mmu-miR-466j, mmu-miR-145a-5p, mmu-miR-128-3p, mmu-miR-1187, mmu-miR-680, mmu-miR-22-3p, mmu-miR-362-5p, mmu-miR-466a-3p, mmu-miR-3971, mmu-miR-26a-5p, mmu-miR-185-5p, mmu-miR-297a-5p, mmu-miR-146b-5p, mmu-miR-669i, mmu-miR-143-3p, mmu-miR-1192, mmu-miR-466m-5p, mmu-miR-20b-5p, mmu-miR-467g, mmu-miR-23a-3p, mmu-miR-17-5p,
mmu-miR-1306-5p, mmu-miR-466f, mmu-miR-3069-3p, mmu-miR-712-5p, mmu-miR-200c-3p, mmu-miR-138-5p, mmu-miR-2861, mmu-miR-206-3p, mmu-miR-706, mmu-miR-758-3p, mmu-miR-425-5p, mmu-miR-122-5p, mmu-miR-709, mmu-miR-466p-5p, mmu-miR-137-3p, mmu-miR-297b-3p, mmu-miR-377-3p, mmu-miR-203-5p, mmu-miR-369-3p, mmu-miR-503-5p
